mmu-miR-3471
Mus musculus, Enrichr library TargetScan microRNA 2017

Set type: predicted targets of a microRNA
Resource: http://www.targetscan.org/

Genes (1413):
Prph, Tigar, Sobp, ZNF449, Rfx7, Samd12, ZNF585A, Numa1, Adig, Epb41l3, Tent5a, Lbr, KIAA0408, Rsph4a, Clic6, Nap1l4, Cdk2ap1, Rasa1, Nudcd3, Dazap2, Htr7, Actg1, Eif4e, Vps39, Tmem236,
Dgcr8, Stim1, Krtap3-2, Tril, Mrpl19, Zfhx3, Rtf1, Lpl, Mobp, Fastkd2, Vash1, Srsf1, Il6ra, Abca7, Fndc4, Aph1a, Stradb, Arrb1, Psmd7, Ube2g2, Fkbp3, Ufd1, Arhgef11, Wdr1, Pak1,
Ahcyl2, Msrb3, Tmtc3, Kcnd2, Igf1, Smap2, Gnai1, Zfp827, Slc12a3, Rdh13, Kcne1, Peli2, Ccndbp1, Dcc, Mpzl1, C3ORF38, Pou2f1, Cmtm6, Gpc4, Cabp1, C3ORF18, Ikzf1, Wdr72, Gnao1, C15ORF52,
Rnf144b, Trerf1, Plekha1, Pex5l, Rbm12b1, Fshr, Adcy9, Krt84, Gnb1l, Bhlhe40, Ddb1, C1ORF21, Ift54, Cd160, Rhoj, Slc46a1, Stk17b, Kmt2d, CTAGE1, Phka1, Ttpal, Cspg4, Mlf2, Epb41l4b, Pnpla5,
Arpc4, S1pr2, Trim25, C3ORF70, Krt6a, Prcc, Zic1, Ca5b, Cdk17, Scrib, Trpc5, Twf1, Setbp1, Syne3, Col11a2, Tmem216, Zmat2, Ak2, Pgp, Agpat5, Scrt2, Man1c1, Ldlrad2, Hcfc2, Gpr180,
Baz1b, Vangl1, Gatad2b, Kif24, Kalrn, Igsf11, Tll1, Efhc2, Scaf1, Entrep2, Irf9, Trank1, Itih5, Phlpp2, Snap23, Zfp36, Pck2, Usp40, Klhdc8b, Rnf121, Dync1i2, Rtn4, Hif3a, Dpp10, Fbxo32,
Gria4, Erg, Rab11a, BTN3A1, Stx3, Clmp, Adipoq, Fgf13, Psma5, Kcnk4, Rpp14, Pcsk1, Gucy1b1, Adam19, Adcy7, Neurod2, Eif4ebp2, Rbm24, Syt15, Adtrp, Celf1, Gnl3l, Ptbp3, Sirt2, Kcne3,
Arhgef38, Dnal1, Mapkapk3, G2e3, Tmem217, Bzw1, Adgrf2, She, ZNF646, Hmgcr, SULT1A3, Prelid2, Tacc1, Tmem229b, Rbpms, Mbd2, Adarb1, Glt8d2, Lair1, Scrt1, Rmdn2, Cggbp1, Ptpn3, Hlf, Rictor,
Zfp322a, Igf2, Pbrm1, Hhex, Prtg, Ptges, Atg101, Faxc, Fgf15, Klf6, Eng, Cntnap2, Nanos2, Meox1, Synrg, Myo9a, Prr13, Cyb5r1, Pik3cd, Hdlbp, Plekha8, Mpig6b, Chrna4, Pdxp, Thap11,
Gpm6b, Smad7, Pik3r5, Dnm3, Gdap2, Srsf11, Foxred2, Arhgef28, Nr2f6, Dnajb3, Hnrnph3, Limd1, Rftn2, Impact, Cyth1, Asap1, Tet3, Srebf1, Eps8l1, Peds1, Ptgfrn, Fgf5, Ebf1, Gxylt1, Esyt2,
Grb10, Mrps18a, Nmnat2, Ing1, Trim58, Scgb3a2, Ncbp1, Atrn, Nek1, C8ORF86, Mbd1, Cct5, Celsr2, Fam110b, Lamc2, Kpna4, Rab9b, Cbx5, Msl3, Zdhhc21, Coa6, Cep135, Sestd1, Xpo4, Tcaf1,
Pfkfb2, Timp3, Strn, Chrne, Gabrr1, Ntrk2, Mctp2, Myof, Minar1, Cybb, Cadm4, Tmem108, ZNF471, Bcat2, Lep, Cd83, Afdn, Furin, Cerk, Lhx2, Masp1, Gpd1, Smyd1, Slc9a9, Nfe2l1,
Ppm1l, Foxm1, Dio2, Cspg5, Nod1, Rapgef6, Kmo, Wdr64, Cenpn, SERHL2, Cldn2, Sec22c, Acsl6, Zfp507, Tmem201, Oscp1, Tmem123, Hmox2, Htra3, Hgf, Fzd4, Pex2, Tafa3, Tgfbr3, Pcsk2,
Siah2, Slc2a1, Fam163a, Usp13, Nhs, Nsd2, Sarm1, Golgb1, Cd177, Hspa2, Ube2q1, Samd7, Gabra1, Sptbn1, Grk3, Larp1, Il31ra, Fyttd1, Septin11, Tnfrsf13c, C1qtnf7, Actr1b, Ppp1r16b, Ncoa2, Cldn19,
Dock1, Zkscan2, Epdr1, Pcsk6, Chl1, KIAA1324L, Rnf112, Blmh, Tspan3, Nudt19, Mchr1, Iqcc, Slc44a2, Stc2, Parva, Exph5, Sprr2g, Prrg1, CYP2B6, Aplnr, Slc16a14, Sox21, Il33, Stk35, Prune2,
Mkln1, Sh3rf3, Ccnd2, Tslp, Bcap29, Tmem255a, Medag, Sspn, Dnah2, Gna12, Reps2, Amer1, Prdm15, Ormdl3, Cdh23, Foxl1, Xpnpep3, Lipg, Gimap4, Zfp14, Slc6a2, Ampd3, Megf8, Vps26a, Pou4f1,
Fhod3, Psme3ip1, Dstn, Slc5a9, Exosc9, Iqcf6, Tnf, Arhgef18, Grhl2, Nr1i2, Mettl16, Mecom, Plaa, Dleu7, Pigv, Sptb, Itih1, Dgkb, Dcp1a, Tmem33, B3gnt6, Lifr, Tubb6, Stard4, Ppm1f,
Prkca, Uck2, Pim2, Vegfa, Trafd1, C8ORF37, Mcph1, Scn4b, Jun, Igfbp5, Gjb3, Fmod, Rasgrp1, Mtpap, Faim2, Tmem135, Cpeb2, Fam133b, Adcy2, Itgav, Ctso, Gns, Cntnap3, Gzf1, Gjb2,
Cipc, Ptgdr2, Sntb2, Eya3, Itga5, Il1rn, Cept1, Mcu, Slc16a7, Gab2, Tmem138, Rassf8, Lpp, Klhdc7b, Nuak2, Plxna4, Prpf3, Zfp385a, Pgap4, Kdm7a, ADSS, Btbd1, Ptpmt1, Xrn2, Purb,
Ccdc120, Dcaf11, Ipcef1, Rhpn1, Slc1a3, Aldh18a1, Pcdh12, Ablim1, Oprm1, Elfn2, Slc12a2, Surf4, Mat1a, Lims1, Rest, Dhrs2, Hcn1, Abhd14b, Ncs1, Prrx1, Hdgf, Ptar1, Rfxap, Bnip1, Tnpo1,
Spmip8, Amer2, Zfp704, Cpd, Lgalsl, Kank2, Stk39, Cops7b, Rgmb, Ggt7, Map4, Itprid2, C1ORF141, Prss56, Gab1, Spred2, Esr1, Rad51b, Kmt2a, Ano5, Ca10, Mcm3ap, Slc1a4, Cyp8b1, Clec4f,
Ccp110, Selenoi, Rcor2, Iglon5, LRP5L, Usp8, Gpsm1, Exoc5, Mdm4, Cadm2, Mfsd2a, Racgap1, Surf6, Rxfp2, Grik3, Cnnm1, Entpd3, C22ORF46, Cds1, Acsl5, Slc2a8, Lonrf1, Sh3tc2, Ccdc191, Mrpl49,
Lrrc8b, Pxdn, Il19, ZNF572, Atad2b, Mga, Zdhhc15, Yod1, Smcr8, HLA-DQB1, Khnyn, C2ORF72, Kcnq3, UTP14C, Ahi1, Pitpnc1, Spag9, Rhobtb1, Bcl7a, Opalin, Srgap3, Osbpl3, Acvr1b, Rab27b, Efhd2,
Katnip, Zbtb34, Prrc2b, Crhr2, Ppp1r14c, Strn3, Klf3, Kremen1, Pcdh15, Arhgap31, Fam110d, Palld, Copz2, Smad2, Acer2, Cd47, Ank, Nudt18, Bid, Ube2v2, Ldah, C8ORF82, Csnk1a1, Ypel2, Prdm10,
Mob4, Pbx1, Tnfrsf9, Abl2, Cd96, Xdh, Atp2b3, Ca3, Alg1, Dennd1b, Tgfbr2, Dld, Cntf, Cd8a, Lfng, Ldb2, Gpatch4, Tbx2, Med8, C5ORF30, Rilp, Syt16, Xrn1, Ube3c, Pitpna,
Lbh, Trim68, Wfdc12, Vma12, Hira, Abcf3, Sgcd, Syngr3, Trim37, Gata3, Srek1ip1, Mllt1, Alox15, Cfap161, Washc4, Isl1, Cops2, Hipk2, Snx5, Fezf2, Sohlh1, P4hb, Lrrtm2, Pcyt1b, ZNF362,
Gosr2, Dpyd, Srrm3, Prkab2, Alox8, Rcor3, Ptcd1, Gnptab, Jam3, Enah, Gng4, Jdp2, Pdcd4, Bcl2, Unc5c, C12ORF75, NAT16, Pate4, Tnpo2, Cdh6, Ttc7, Gtpbp10, Kctd18, Gabbr1, Niban1,
Kcne2, Ina, Arpp21, Pik3ip1, Dpp8, Syt14, Fam78a, Kncn, Fry, Irs2, Wnk3, Marchf9, Sypl2, Bbs10, Ak3, Sp1, Syncrip, Sprtn, Rax, Ccdc149, Pcdh9, Slc25a36, Pten, Raver2, Fgl1,
Dnajc5, Flrt2, Chic1, Gpr12, Ndor1, Gspt1, Trarg1, Prrc1, Adamtsl1, Tbc1d1, Gna13, P2rx6, Zc3h12b, Slc31a1, Onecut1, Mef2c, Ints6, Zfp768, Sv2b, Ccdc170, Rap2b, Lmln, Syt2, Psmb2, F2r,
Col4a4, Ankrd34a, Batf2, Vtcn1, Creb5, Anpep, Themis, Epo, Hhipl1, Abi2, Pum1, Sel1l, Ppp2r3a, Rybp, Sesn1, Lyl1, Vdr, Ptgfr, Bend4, Igf1r, Cyp26b1, Ctdspl, Tcea1, Lmcd1, Tmtc2,
Rapgef1, D5Ertd579e, Cdt1, Dph3, Brwd1, Capn5, Pate3, Ferry3, Slc1a2, SPRR2A, Kitl, Pptc7, Wdr48, Sox12, Rph3a, Pag1, Mdga1, Tecpr2, Dnal4, Ncoa1, Krtcap3, Arpp19, Fnbp4, Aldh1a3, RNASEH1P1,
Arpc5, Klhl5, Rflnb, Spry3, Plpp3, Myo5c, Naa35, Dapk2, Tmtc4, Nup210, Spire2, Nedd9, Unc119b, Terf2, Crtc3, Tpmt, Bmf, Cryzl1, Sstr2, Asic1, Fnbp1, Nat8l, Prdm16, C1ORF116, Sap30l,
Marchf1, Creb3l2, Tnfrsf11b, Gnat1, Vangl2, Runx1t1, Pdp2, Lzts3, Slc30a8, Havcr2, Cers2, Lztr1, Stard8, Daam2, Esrra, Pla2g2f, Siah3, Mrps11, Agfg1, Slc38a7, Coro2b, Dip2c, Cc2d1b, Cd99l2, Mak16,
Naa40, B3gnt7, Gse1, Fam216b, Gabrb2, Zkscan3, CRIPAK, Pgm3, Pkp1, Matn1, Tardbp, Ctdsp2, Dkk2, Fcrlb, Aebp1, Sparc, Nfat5, Casp2, Mrpl4, Pax3, Mip, Pgbd5, Pctp, Katnal1, Rubcn,
Fchsd2, Tmem125, Fam219b, Efr3b, Ccn3, Klf14, Tgoln2, St8sia3, Abhd12b, Tbc1d4, Pcmtd1, Srsf12, Man1a2, Zbtb20, Pdhx, Nphp3, SULT1A4, Slc48a1, Btk, Slc26a9, Wfs1, Ndufa9, Prdm6, Senp7, Irak3,
Ddx3y, Lctl, Slc16a12, Mbd6, Hif1an, Kif26a, Lsm1, Pcdhac1, Rce1, SCD5, Rho, Tnni1, Pus10, Arl3, Dock2, Dok6, Lin28b, Acot12, Gng2, Sash3, Dcaf12l2, Pde4dip, Atp6v0a1, Gsk3b, Jakmip3,
Hnrnpa3, Cdca5, Krt15, Pabir2, Cep68, Slc25a27, Pabpc1l, Ccdc82, BTN3A2, Hmgb3, TMEM257, Zfp592, Mex3b, Zc3h12c, Nipa2, St3gal1, Atxn7, Ank1, Igsf9b, E2f4, Tango2, Sik1, Ms4a10, Ppp1r11, Atrnl1,
Plekho2, S1pr3, Kif5b, S100a2, Slc16a2, Samd4b, Slc5a3, Cdkn2b, Fgf12, Tmem200b, Hs3st2, Btg1, Synpo2l, Hoxb8, Tent4b, Fyco1, Kif3c, C18ORF32, Pex13, Mbnl3, Fras1, Klhl9, Zfp385c, Stau2, Foxe3,
Thbs1, Tctn3, Camkk1, Cers3, Pigh, Stx16, Tatdn2, Tmem220, Cavin1, Unc13a, Nfatc2ip, Gas7, Fshb, Xkr7, Syt11, Syvn1, Vdac1, 6430548M08Rik, Cul4a, Marchf6, Tsc1, Ubiad1, Snx33, Pnp, Myl9,
Usp36, Acvr2b, C9ORF40, Nlgn1, Lgsn, Dctd, Cxcr6, Tgfa, Erc2, ATP5J2-PTCD1, Sde2, Wscd1, Mmp24, Ppp2r2c, Ppt1, Sox6, Klhl31, Vmac, Nr3c1, Atp8b2, Nucb1, Cgnl1, Peak1, Lsm12, Gfpt1,
Gabbr2, Traf7, Vipr2, Nsmf, Larp4b, Itpk1, Col9a1, Cd5, Cdk6, Nfrkb, TVP23C, Inka2, Ipo9, Neurl1a, Cd93, Tex261, Arhgap26, Slc17a9, Rasgef1b, Grin3a, Kpna3, Ralgps1, Ms4a1, Ube2d1, Onecut2,
Fndc1, Gtf2e2, Ntrk3, Apoc3, Sytl3, Fndc7, Syt9, Fbxo45, Rab3gap1, Galnt6, Uvrag, Mxra7, Mon2, Rora, Cav3, Lrriq3, Med15, Svop, Slc9a6, Pirt, Sos1, Hephl1, Chd5, Sh2d3c, Morf4l1,
Pura, Arid3b, Bmp3, Parm1, St8sia1, Ahctf1, Ppcdc, Oaz2, Dnpep, Eea1, Chst13, Slc12a1, CETP, Esrrb, Tspan18, Actr3, Tifa, Gpr26, Uqcrb, Mycbp2, Chst15, Aph1b, Ap1s3, Mtx2, Dcx,
Klhdc8a, Lacc1, Gabra4, Cdkal1, Tafa4, Rab11fip2, Rapgef2, Bhlhe22, Ldlr, Psapl1, Fut9, Hes7, Tenm1, Ahcy, Klhdc9, Baiap2l2, Sorcs1, Pitpnb, Trpm8, Kdm4a, Usp31, Adamts5, Isca1, Pi15, Rnase4,
Nap1l1, Actr5, Rnf150, Angel1, Hmgcs1, Cacna1c, Cacna1b, Amn1, Psmc3ip, Prkd3, Pde4d, Cimap3, Zc3h6, Dhx33, Myom3, Snx30, Glyr1, Cbs, Map2k7, Ston1, Pcdh1, Rnf11, Nedd1, Mtmr2, Pax7,
Nfasc, Cnnm3, Slc6a15, Atp10b, Krtap4-1, Dvl3, Scrn1, Tshz2, Klhl29, Spata6l, Tbcel, Grip2, Pgap3, Slc8b1, Pde11a, Erlin1, Nxph1, Zfp518b, Tnfrsf1b, Rsbn1, Cacybp, Pthlh, Slc6a6, Scai, Cd53,
Klf13, Trp73, Fgf2, Lamp2, Kcnk10, Ddx18, Il17rd, Ptpn1, Cebpg, Egr1, Pde8b, Mab21l1, Armc1, Kcnk2, Rapgef5, Fam20b, Lhfpl6, Dgcr2, Zpbp2, Tprg1, Gnb1, Kcnj10, Zfx, Cacna2d2, Cldn9,
Ifnar1, Phf6, Lrrc59, Cds2, Synpo2, Syn2, Cdca4, Or4k1, Exoc7, Necab1, Mbtd1, Btn2a2, Serpinb5, Adgra2, BTN2A1, Scd1, Xkr6, Myt1l, Bcdin3d, CNTNAP3B, Ank3, Usp37, Phf21a, Dlgap2, Rara,
Fam53b, Pde7b, Ubxn2b, Son, Cripto, Pkia, Emid1, MARC2, Suds3, Nars2, Cep170, Nampt, Hmgxb4, Cdon, Lrrc8d, Zbtb47, Pphln1, Cfap52, Klhl7, Exoc6, Prima1, Pmp2, Mtcl3, Reck, Recql5,
Ubp1, Zfp280d, Gcsam, Bcas1, Klk13, Tlk2, Fam221b, KRTAP10-11, Dctn5, Hdx, B3galnt2, Smad4, Scml4, Sult1c1, Slc7a8, Mbnl2, Tln2, Irgq, Pxn, Cc2d2b, St8sia2, Myb, Ppme1, Vash2, Hsf5,
Gcat, Ppfia4, Crkl, Tnfrsf11a, Mapk1, Hspa12a, Vcpip1, Strbp, Gfra1, Entpd7, Icosl, Zscan29, Supt16, Clic5, Rusc2, ZNF688, Ankrd6, Lzic, Spon1, Rab39b, Git2, Ube2r2, C9ORF116, Htatip2, Cd5l,
Rims3, Trrap, Lsamp, Arhgef9, D630045J12Rik, Mbnl1, Dnajc3, Azi2, Clcn7, Trim13, Camk2a, Zmiz1, Ghr, Cebpa, Gfra4, Map3k14, Ppif, Chrnb2, Rnd3, Atrx, Vkorc1l1, Fbxo10, Cdc14b, Hs3st4, Tstd2,
LILRA1, Foxk1, Qrsl1, Usp30, Cask, Jak1, Lrrtm1, Akap5, Fzd7, Tmprss3, Afap1, Vsig10, Foxo3, Tafa1, Capza1, Hyal2, Slc23a1, Trib2, Gprasp3, Nexmif, Trip6, Ino80d, Tedc1, C10ORF55, Cyp24a1,
Ddhd1, Mvb12b, Rabgap1, Ypel3, Ppp2r1b, Gabra5, Krabd3, Arsb, Zyg11b, Txndc17, Plek, Septin3, Pnpo, Siral2, Sptlc2, Upp2, Fgf1, Atxn1, Galnt10, Gper1, Hnf1b, Marchf3, CHMP4A, Rufy1, ZNF585B,
Eif2ak1, Gfra2, Ube2j2, Odam, Aak1, Psd2, Ralgapa2, Gskip, Cped1, Crim1, Id1, Arc, Nol3, Adam22, Cthrc1, Ipo5, Sumf1, Gpd2, Crcp, Dedd2, Krtap5-5, Tmpo, Slc7a14, Anks6, Erbb4, Slc38a2,
Nek7, Glcci1, Ak4, Ttyh1, Zfp24, Itk, Larp6, Rab8b, Dpysl5, Ptpn14, Lingo2, Mtor, Med21, Dstyk, BCAS4, Rrp1b, Ccn4, C8ORF34, Gcnt2, Ablim2, Trpc3, B4galt7, C6ORF106, Ippk, Rag1,
Smyd5, Map3k13, Ccbe1, Helz, Acy3, Slc38a1, Canx, Zfp609, Neto2, Kcnc1, Hcar2, Maoa
